Organism: Homo sapiens
Source: Harmonizome dataset DisGeNET Gene-Disease Associations
Set type: disease
Association: gene-disease associations curated from genetic association studies
Measurement: genetic association by data aggregation from genome-wide association and other genetic association studies

Genes (44):
- ADAM15 (ADAM metallopeptidase domain 15)
- MTOR (mechanistic target of rapamycin kinase)
- PIK3CB (phosphatidylinositol-4,5-bisphosphate 3-kinase catalytic subunit beta)
- MAPK1 (mitogen-activated protein kinase 1)
- IL1B (interleukin 1 beta)
- ATF3 (activating transcription factor 3)
- RASAL2 (RAS protein activator like 2)
- MTSS1 (MTSS I-BAR domain containing 1)
- PIK3CA (phosphatidylinositol-4,5-bisphosphate 3-kinase catalytic subunit alpha)
- ARHGDIB (Rho GDP dissociation inhibitor beta)
- PTBP1 (polypyrimidine tract binding protein 1)
- ETS1 (ETS proto-oncogene 1, transcription factor)
- TAGLN (transgelin)
- PIK3CD (phosphatidylinositol-4,5-bisphosphate 3-kinase catalytic subunit delta)
- VIP (vasoactive intestinal peptide)
- STS (steroid sulfatase)
- NTRK1 (neurotrophic receptor tyrosine kinase 1)
- PIK3CG (phosphatidylinositol-4,5-bisphosphate 3-kinase catalytic subunit gamma)
- FOXO1 (forkhead box O1)
- CD44 (CD44 molecule (IN blood group))
- PGF (placental growth factor)
- STAT3 (signal transducer and activator of transcription 3)
- PECAM1 (platelet and endothelial cell adhesion molecule 1)
- ABCB1 (ATP binding cassette subfamily B member 1)
- POU5F1 (POU class 5 homeobox 1)
- CTLA4 (cytotoxic T-lymphocyte associated protein 4)
- TP53 (tumor protein p53)
- SPARC (secreted protein acidic and cysteine rich)
- EPHB2 (EPH receptor B2)
- CSF2 (colony stimulating factor 2)
- SLC22A3 (solute carrier family 22 member 3)
- PYCARD (PYD and CARD domain containing)
- MTDH (metadherin)
- CD274 (CD274 molecule)
- ZEB1 (zinc finger E-box binding homeobox 1)
- AKT1 (AKT serine/threonine kinase 1)
- SENP2 (SUMO specific peptidase 2)
- FGFR3 (fibroblast growth factor receptor 3)
- CDK9 (cyclin dependent kinase 9)
- ERBB2 (erb-b2 receptor tyrosine kinase 2)
- GATA4 (GATA binding protein 4)
- GLI2 (GLI family zinc finger 2)
- HOXA9 (homeobox A9)
- VEGFA (vascular endothelial growth factor A)

Set: Bladder Cancer
Link: https://www.disgenet.org/browser/0/1/0/C4721666
